SMIM21 (Homo sapiens): relations recorded in curated interaction databases

SMIM21 interacts with CFTR (IntAct) [PMID 35156780]; DESI1 (IntAct/BioGRID) [PMID 32296183]; RMND1 (BioGRID) [PMID 33961781].